# transferase complex

Organism: Gallus gallus
Source: Gene Ontology annotations
Aspect: cellular component
Further genes annotated only to more specific terms: 676
Evidence codes: IEA electronic annotation

A protein complex capable of catalyzing the transfer of a group, e.g. a methyl group, glycosyl group, acyl group, phosphorus-containing, or other groups, from one compound (generally regarded as the donor) to another compound (generally regarded as the acceptor).

Genes annotated directly: part of, IEA (9):
DDRGK1 QTRT2 THG1L PCGF2 UFL1 CDK5RAP3 PIAS4 UBE2I SEPSECS

Identifier: GO:1990234
Parent terms: is a catalytic complex
Child terms with annotated genes: ubiquitin ligase complex (245); glycosylphosphatidylinositol-N-acetylglucosaminyltransferase (GPI-GnT) complex (5); palmitoyltransferase complex (8); acetolactate synthase complex (1); CAAX-protein geranylgeranyltransferase complex (2); glycine cleavage complex (2); protein farnesyltransferase complex (2); Rab-protein geranylgeranyltransferase complex (2); oligosaccharyltransferase complex (9); fatty acid elongase complex (1); protein N-acetylglucosaminyltransferase complex (1); ubiquitin conjugating enzyme complex (4); mannosyltransferase complex (5); 4-aminobutyrate transaminase complex (1); polyprenyl diphosphate synthase complex (3); Atg12-Atg5-Atg16 complex (2); methyltransferase complex (77); fatty acid beta-oxidation multienzyme complex (1); GPI-anchor transamidase complex (4); oxoglutarate dehydrogenase complex (7); methionine adenosyltransferase complex (3); transferase complex, transferring phosphorus-containing groups (219); SUMO ligase complex (7); tRNA-guanine transglycosylase complex (1); 2-(3-amino-3-carboxypropyl)histidine synthase complex (2); ATP-dependent citrate lyase complex (1); branched-chain alpha-ketoacid dehydrogenase complex (4); oxoadipate dehydrogenase complex (2); acetyltransferase complex (81); sulfurtransferase complex (6); GTPBP3-MTO1 complex (2)
